Organism: Homo sapiens
Source: ChEA3 tissue library, brain
Content: genes co-expressed with the factor in samples of this tissue

Co-expressed genes (300):
KIF17, TK1, AK8, C1orf74, TOB1, RP11-51C14.1, AC118758.1, PLSCR2, UQCRC1, ZNF286A, BAK1P1, MCM5, ETNK1, HMGCL, BHLHA9, LDHAL6CP, AEBP2, VN2R19P, AMD1P4, DAAM1, DELEC1, ANKLE1, TMEM33, ARHGAP15, RPSA2,
RP11-640N20.6, RP5-1000K24.2, PTPN7, CENPL, RP11-23F23.3, GGT6, SRSF6, PCDHGA8, AC007790.4, H1-8, AC093106.6, SRSF3, CRHR2, SCUBE1, NHSL1, AC004076.7, RDH16, LINC02898, IGDCC4, TMPRSS4, CASP14, IQCF3, ZNF675, GLYATL1, POTEH,
TFIP11, RPS4XP15, HNRNPH1, SRGAP2C, XRRA1, CASP2, TLK1, MMS22L, CCL28, RP11-490K7.4, PINLYP, ZNF662, RP11-386I23.1, RP1-76C18.1, MCOLN3, RP11-109N23.5, DCLRE1C, FANCD2, POTEC, SRSF10, KLF17P1, PPP1R26P1, MISFA, RP4-635E18.9, ANKRD10,
ANKRD20A19P, SNRPGP10, IYD, SMC2, RP3-461P17.6, DPYSL2, PAN3, FOXN2, ZNF812P, ARL17B, DUXAP6, TOR1AIP2, SLC5A1, CTCFL, RP11-153M7.3, TECRL, MTPAP, MYOM3, ELMOD3, GLYATL1P2, RP11-460G11.2, WNK3, RP11-15P13.1, MIR9-1HG, LRRC37A7P,
ZFP82, AC027612.4, ANP32E, KRABD2, CSNK1A1, TTC29, ACVR2A, DNA2, EIF4E, TMEM236, C6orf62, SPDYE21, RPL21P109, CEP89, ABCF3, NDE1P2, TRA2A, DYNAP, ACSM2A, RAD51B, BYSL, EFCAB3, NLRP12, TCF23, CNOT9,
NUP155, SOX4, PDE6A, RNF223, RPL21P28, TMPRSS11BNL, METTL21EP, TPI1, HCAR1, CDH17, FAM76A, RAB33B, PON2, NFIA, NOX5, UGT2B15, XKR5, GLIPR1L2, FFAR4, ZNF33B, OR10AE1P, ACSM2B, ZNF774, UGT2A1, TFF2,
ASB4, LECT2, H3-3B, MR1, SET, PATE4, PNPLA1, LRRC40, ZNF677, ADH4, ATOSA, FNTB, CATSPERB, LSM12, RP11-84C10.1, SULT1C4, LINC00265-2P, NUSAP1, SIGLEC10, PPP6R3, HTRA4, PPP1CB, WTAP, GSG1, UGT1A1,
SARNP, IKZF3, DUOX2, GOLGA2P11, MAPK1IP1L, ZNF234, RNF217, FOXG1, FABP2, ANKRD45, POGZ, SLC22A11, PARP15, LRRC25, GAPDHP31, INSL6, CREB5, ANAPC15, SRFBP1, PRR4, LYL1, ZNF780A, PSMB5, GALR1, SBNO1,
BMS1P2, PRDM14, SLC30A2, TCF4, AC078899.4, DPPA3, CAPZA1, FGD2, GTSF1, ZNF785, RP11-108O10.8, G6PC1, FAM117B, VNN3P, CTC-281F24.3, GADL1, MCOLN2, COX5BP3, OR7D2, TRAPPC2, ALPK1, SPDYE2, SLC6A20, SRGAP2B, C6orf132,
HTN3, MDM4, OR8B9P, TSPAN10, RP11-568K15.1, SHISAL2A, ZNF223, TIGD1, STRN3, WHAMMP3, OTUD6A, CERS5, SULT1E1, AL365202.1, CD180, FNIP1, B3GALT1, TOGARAM2, C1orf56, ITK, ZNF563, MRPS6P2, ZNF333, TNFRSF9, OR6M1,
BORCS8-MEF2B, TASL, CTD-3051L14.13, AP006285.1, AP006285.2, DHDDS, BARD1, SDHAP3, SPDYE16, ZC3H11D, CABP4, CFAP299, RP11-123C21.2, CDC7, ABCC9, RP13-198D9.4, SIGLEC11, IGFL4, SANBR, NXNL2, RP11-548H18.2, SPATA1, MARCKS, ARF6, EPPIN,
PLAC8, AADACL3, FCAR, ADGRE2, CHP1, KLHL28, ZCCHC10, AC006539.3, TCAF2, GPR157, CHP2, AC156455.2, KLHL33, HECA, DNAJB7, CFAP69, MMP8, RP11-474L23.3, SLC30A7, RBBP5, EYA3, FOXL2NB, STAG3L3, XYLB, USHBP1

Transcription factor: DUXA (double homeobox A)
